DGIdb Drug Targets 2026
Organism: Homo sapiens
Source: Harmonizome
Sets of proteins targeted by drugs by data aggregation

CYP2D6 ((R)-PROCYCLIDINE)
P2RY1 (MRS2365)
NMUR1, NMUR2 (NEUROMEDIN S-33)
FDFT1 (COMPOUND 4Q [PMID: 7650673])
PTGER2 (TAPRENEPAG ISOPROPYL)
FGFR2 (FGFR2 INHIBITOR 3HP-2827)
CEACAM5, TOP1 (LABETUZUMAB GOVITECAN)
EHMT2 (GABACULINE HYDROCHLORIDE)
CACNA1I, CACNA1G, CACNA1H (TTA-A2)
EPCAM (MOC31-PE)
SPHK2, SPHK1 (COMPOUND 55 [PMID: 30889352])
TNIK (COMPOUND 5 [PMID: 23232060])
CD40 (MONOCLONAL ANTIBODY SGN-14)
CHRM4, CHRM2, CHRM3, CHRM1 (FURTRETHONIUM IODIDE)
MTNR1A (2-METHOXY-Α,Β-DIDEHYDRO-AGOMELATINE)
S100A12, CALCRL, CYP2C9 (RIMEGEPANT)
OCA2 (PRADEFOVIR MESYLATE)
FFAR3, FFAR2 (ACETATE)
PROS1, PROC, F7, F9, F2, F10 (PROTHROMBIN COMPLEX CONCENTRATE)
GRM1 (COMPOUND 11S [PMID: 19433355])
PTGS2 (COMPOUND 9 [KUMAR ET AL., 2019])
GUCY1A2, PTGS1, PTGS2 (NITRIC OXIDE-RELEASING ACETYLSALICYLIC ACID DERIVATIVE)
HRH1 (DEXCHLORPHENIRAMINE MALEATE)
NPY2R (SF-11 [PMID: 31267743])
CYP1A2 (PROPYLENE GLYCOL)
CXCR4 (CXCL12-(1-9) DIMER)
CD80 (GALIXIMAB)
CALCR (HUMAN CALCITONIN)
S1PR1, HRH3 (ST-1478)
PDE5A (SLX-2101)
